Organism: Xenopus laevis
Source: Alliance of Genome Resources disease annotations
Evidence codes: IEA electronic annotation

Associated genes (2):
- sipa1l3.S (signal induced proliferation associated 1 like 3 S homeolog): implicated via orthology, IEA based on SIPA1L3 (Hsa)
- sipa1l3.L (signal induced proliferation associated 1 like 3 L homeolog): implicated via orthology, IEA based on SIPA1L3 (Hsa)

Disease: cataract 45
A cataract that has material basis in homozygous mutation in the SIPA1L3 gene on chromosome 19q13.
Identifier: DOID:0110262
Synonyms: CTRCT45
Parent terms: is a autosomal recessive disease; is a cataract
